microRNA set: GO0051963 regulation of synapse assembly
Species: Homo sapiens
Database: miEAA, miRWalk GO mature

microRNAs (7):
hsa-miR-155-5p hsa-miR-16-5p hsa-miR-17-5p hsa-miR-26b-5p hsa-miR-320a-3p hsa-miR-615-3p hsa-miR-661
